GO term: mitochondrial ribosome assembly
Species: Saccharomyces cerevisiae S288C
Database: Gene Ontology annotations
Description: The aggregation, arrangement and bonding together of the mitochondrial ribosome and of its subunits.
Identifier: GO:0061668
Parent terms: is a ribosome assembly
Child terms with annotated genes: mitochondrial small ribosomal subunit assembly (1); mitochondrial large ribosomal subunit assembly (6)
Aspect: biological process
Evidence codes: IBA biological aspect of ancestor; IMP mutant phenotype

Genes annotated directly (3):
- QRI5 (mitochondrial 37S ribosomal protein mS38 QRI5): involved in, IMP (part of mitochondrial translational initiation) PMID:30968120
- RRG9 (mitochondrial ribosome assembly protein RRG9): involved in, IBA
- SOV1 (Sov1p): acts upstream of or within, IMP PMID:32449921

Further genes annotated to more specific terms (7):
- MAM33 (Mam33p)
- MRH4 (ATP-dependent RNA helicase)
- MRPL4 (mitochondrial 54S ribosomal protein uL29m MRPL4)
- MTG1 (putative GTPase MTG1)
- MTG2 (putative GTPase MTG2)
- NCL1 (tRNA (cytosine-C5-)-methyltransferase)
- RSM22 (tRNA methyltransferase RSM22)
